# negative regulation of calcium ion transmembrane transport via high voltage-gated calcium channel

Organism: Homo sapiens
Source: Gene Ontology annotations
Aspect: biological process
Evidence codes: IEA electronic annotation; IMP mutant phenotype; ISS sequence or structural similarity

Any process that stops, prevents or reduces the frequency, rate or extent of calcium ion transmembrane transport via high voltage-gated calcium channel.

Genes annotated directly (4):
- BIN1 (bridging integrator 1): involved in, ISS (occurs in cardiac muscle cell)
- MIR328 (microRNA 328): involved in, ISS (occurs in cardiac muscle cell)
- SESTD1 (SEC14 and spectrin domain containing 1): involved in, IMP PMID:20164195
- UBR3 (ubiquitin protein ligase E3 component n-recognin 3): involved in, IEA

Identifier: GO:1904878
Synonyms: down regulation of generation of L-type calcium current; down-regulation of generation of L-type calcium current; downregulation of generation of L-type calcium current
Parent terms: is a regulation of calcium ion transmembrane transport via high voltage-gated calcium channel; is a negative regulation of calcium ion transmembrane transport
Regulates: negatively regulates calcium ion transmembrane transport via high voltage-gated calcium channel
